adenohypophysis tumor cell
Homo sapiens, Harmonizome dataset TISSUES Text-mining Tissue Protein Expression Evidence Scores

Set type: tissue
Association: protein-tissue associations from automated text-mining of biomedical literature
Measurement: association by text-mining

Genes (20):
POMC TRH CRH SST CCKBR CCKAR SSTR4 SLC30A1 THOP1 SSTR3 ADRB2 PRSS1 HTN3 SSTR5 PTK7 SSTR1 GPER1 SSTR2 ADRB1 PRL
